generation of catalytic spliceosome for first transesterification step
Danio rerio, Gene Ontology annotations

Formation of a catalytic spliceosome complex ready to perform the first splicing reaction. This occurs by an ATP-dependent conformational change of the pre-catalytic spliceosome.

Identifier: GO:0000349
Synonyms: formation of catalytic spliceosome for first transesterification step
Parent terms: is a protein-RNA complex assembly; part of spliceosomal conformational changes to generate catalytic conformation
Aspect: biological process
Evidence codes: IEA electronic annotation

Genes annotated directly (1):
- yju2 (YJU2 splicing factor homolog): involved in, IEA
